Elevated expression in lymphoid tissue (tissue) (part 3 of 3)
Homo sapiens, Human Protein Atlas

Genes, continued:
- PIK3CD: (tissue enhanced, 44.5 nTPM)
- PIK3CG: (group enriched, 18.4 nTPM)
- PIK3R6: (tissue enhanced, 4.5 nTPM)
- PIM2: (tissue enhanced, 152.7 nTPM)
- PIMREG: (tissue enhanced, 13.0 nTPM)
- PITPNM2: (tissue enhanced, 79.3 nTPM)
- PITPNM3: (tissue enhanced, 57.5 nTPM)
- PKD2L1: (tissue enhanced, 7.6 nTPM)
- PLA2G2D: (tissue enriched, 99.6 nTPM)
- PLA2G2E: (tissue enriched, 2.3 nTPM)
- PLA2G2F: (group enriched, 7.5 nTPM)
- PLA2G7: (tissue enhanced, 25.6 nTPM)
- PLAC8: (tissue enhanced, 149.0 nTPM)
- PLCB2: (tissue enhanced, 38.4 nTPM)
- PLCG2: (tissue enhanced, 42.3 nTPM)
- PLCH1: (tissue enhanced, 15.5 nTPM)
- PLD4: (tissue enhanced, 10.6 nTPM)
- PLEKHA2: (tissue enhanced, 73.5 nTPM)
- PLEKHF2: (tissue enhanced, 67.2 nTPM)
- PLEKHG1: (tissue enhanced, 27.0 nTPM)
- PLEKHO2 (pleckstrin homology domain containing O2): (tissue enhanced, 98.2 nTPM)
- PLK1: (tissue enhanced, 40.9 nTPM)
- PLK4: (group enriched, 13.4 nTPM)
- PNOC: (group enriched, 23.4 nTPM)
- POC1A: (tissue enhanced, 11.9 nTPM)
- POLQ: (tissue enhanced, 4.2 nTPM)
- POLR2A: (tissue enhanced, 1.5 nTPM)
- POU2AF1: (group enriched, 111.9 nTPM)
- POU2F2 (POU class 2 homeobox 2): (tissue enriched, 47.4 nTPM)
- PPBP: (group enriched, 23.3 nTPM)
- PPIAL4C (peptidylprolyl isomerase A like 4C): (tissue enhanced, 1.6 nTPM)
- PPP1R16B: (tissue enhanced, 39.3 nTPM)
- PRF1: (group enriched, 46.4 nTPM)
- PRKCB: (tissue enhanced, 44.0 nTPM)
- PRKCQ: (group enriched, 30.8 nTPM)
- PROK2: (tissue enhanced, 20.1 nTPM)
- PRR11: (tissue enhanced, 19.1 nTPM)
- PRR33: (tissue enhanced, 26.3 nTPM)
- PRR5L: (tissue enhanced, 34.3 nTPM)
- PRSS16: (tissue enriched, 770.3 nTPM)
- PSMB10: (tissue enhanced, 136.3 nTPM)
- PSMB11: (tissue enriched, 28.5 nTPM)
- PSMB9: (tissue enhanced, 140.3 nTPM)
- PSTPIP1: (group enriched, 30.4 nTPM)
- PSTPIP2: (group enriched, 60.8 nTPM)
- PTAFR (platelet activating factor receptor): (tissue enhanced, 29.0 nTPM)
- PTCRA: (tissue enriched, 119.8 nTPM)
- PTGDR: (tissue enhanced, 5.9 nTPM)
- PTPN2 (protein tyrosine phosphatase non-receptor type 2): (tissue enhanced, 92.9 nTPM)
- PTPN22: (tissue enhanced, 19.0 nTPM)
- PTPN6: (tissue enhanced, 143.6 nTPM)
- PTPN7: (group enriched, 71.0 nTPM)
- PTPRC: (tissue enhanced, 273.8 nTPM)
- PTPRCAP: (group enriched, 253.8 nTPM)
- PTPRT (protein tyrosine phosphatase receptor type T): (tissue enhanced, 5.9 nTPM)
- PTTG1: (tissue enhanced, 135.4 nTPM)
- PVRIG: (tissue enriched, 44.5 nTPM)
- PYCARD: (tissue enhanced, 104.6 nTPM)
- PYHIN1: (tissue enriched, 21.6 nTPM)
- RAB37: (tissue enhanced, 19.8 nTPM)
- RAB39A: (tissue enhanced, 2.8 nTPM)
- RAB42: (tissue enriched, 22.8 nTPM)
- RAC2: (group enriched, 362.6 nTPM)
- RACGAP1: (tissue enhanced, 40.0 nTPM)
- RAD51 (RAD51 recombinase): (tissue enhanced, 14.6 nTPM)
- RAD51AP1 (RAD51 associated protein 1): (tissue enhanced, 13.4 nTPM)
- RAD54L: (tissue enhanced, 14.3 nTPM)
- RAG1: (tissue enriched, 367.6 nTPM)
- RAG2: (tissue enriched, 139.8 nTPM)
- RALGPS2: (tissue enhanced, 48.9 nTPM)
- RASAL3: (group enriched, 39.2 nTPM)
- RASGRP1 (RAS guanyl releasing protein 1): (tissue enhanced, 35.6 nTPM)
- RASGRP2: (tissue enhanced, 137.9 nTPM)
- RASGRP4: (group enriched, 9.4 nTPM)
- RASL11B: (tissue enhanced, 28.0 nTPM)
- RASSF5: (tissue enhanced, 77.5 nTPM)
- RASSF6: (tissue enhanced, 28.5 nTPM)
- RCSD1: (tissue enhanced, 107.6 nTPM)
- RENBP: (tissue enhanced, 68.0 nTPM)
- RESF1: (tissue enhanced, 65.6 nTPM)
- RFTN1: (tissue enhanced, 110.0 nTPM)
- RGS10: (tissue enhanced, 207.4 nTPM)
- RGS13: (tissue enriched, 44.7 nTPM)
- RGS18: (tissue enhanced, 24.0 nTPM)
- RGS19: (tissue enhanced, 73.8 nTPM)
- RHOH: (group enriched, 99.1 nTPM)
- RIPOR2: (tissue enhanced, 77.3 nTPM)
- RMI2: (tissue enhanced, 34.3 nTPM)
- RNASE6: (tissue enhanced, 103.5 nTPM)
- RNASE7: (tissue enhanced, 22.6 nTPM)
- RNASEH2B: (tissue enhanced, 123.4 nTPM)
- RNF166: (tissue enhanced, 98.5 nTPM)
- RPTN: (tissue enhanced, 48.9 nTPM)
- RRM2: (tissue enhanced, 54.1 nTPM)
- RUBCNL: (tissue enhanced, 38.5 nTPM)
- RUFY4: (tissue enhanced, 2.1 nTPM)
- RUMY1: (tissue enhanced, 10.3 nTPM)
- RUMY2: (tissue enhanced, 9.6 nTPM)
- RUMY3: (tissue enhanced, 4.9 nTPM)
- RUMY4 (RUMY family member 4): (tissue enhanced, 6.2 nTPM)
- RUNX3: (tissue enhanced, 33.3 nTPM)
- S100A7: (tissue enhanced, 1158.8 nTPM)
- S100A7A: (group enriched, 5.5 nTPM)
- S100Z: (tissue enhanced, 2.9 nTPM)
- S1PR4: (tissue enhanced, 58.6 nTPM)
- SAMD3: (tissue enhanced, 9.7 nTPM)
- SAMD9L: (tissue enhanced, 34.0 nTPM)
- SAMSN1: (tissue enhanced, 75.6 nTPM)
- SAP25: (tissue enhanced, 55.4 nTPM)
- SASH3: (group enriched, 112.8 nTPM)
- SATB1: (group enriched, 346.3 nTPM)
- SCAI: (tissue enhanced, 10.4 nTPM)
- SCARF1: (tissue enhanced, 25.8 nTPM)
- SCIMP: (tissue enhanced, 46.3 nTPM)
- SCML4: (tissue enhanced, 11.3 nTPM)
- SCN11A: (tissue enhanced, 2.8 nTPM)
- SCN3A: (tissue enhanced, 3.7 nTPM)
- SEL1L3: (tissue enhanced, 120.2 nTPM)
- SELL: (group enriched, 216.7 nTPM)
- SELPLG: (tissue enhanced, 75.0 nTPM)
- SEMA3D (semaphorin 3D): (group enriched, 38.1 nTPM)
- SEMA7A: (tissue enhanced, 55.3 nTPM)
- SEPTIN1: (group enriched, 48.5 nTPM)
- SEPTIN6: (tissue enhanced, 215.5 nTPM)
- SERPINA9 (serpin family A member 9): (tissue enriched, 68.0 nTPM)
- SERPINB2: (tissue enhanced, 76.1 nTPM)
- SERPINB7: (group enriched, 36.0 nTPM)
- SERPINB9: (tissue enhanced, 38.5 nTPM)
- SGO1 (shugoshin 1): (tissue enhanced, 12.1 nTPM)
- SGO2: (tissue enhanced, 13.9 nTPM)
- SH2D1A: (tissue enriched, 200.5 nTPM)
- SH2D1B (SH2 domain containing 1B): (tissue enhanced, 7.1 nTPM)
- SH2D2A: (tissue enhanced, 13.8 nTPM)
- SH3TC1: (tissue enriched, 90.3 nTPM)
- SHANK3: (tissue enhanced, 119.5 nTPM)
- SHCBP1: (tissue enhanced, 9.9 nTPM)
- SHISAL2A (shisa like 2A): (tissue enhanced, 5.3 nTPM)
- SHKBP1: (tissue enhanced, 124.1 nTPM)
- SIGLEC10: (tissue enhanced, 45.5 nTPM)
- SIGLEC11: (group enriched, 21.7 nTPM)
- SIGLEC12: (group enriched, 16.1 nTPM)
- SIGLEC14: (group enriched, 21.0 nTPM)
- SIGLEC16: (group enriched, 6.1 nTPM)
- SIGLEC5: (group enriched, 12.1 nTPM)
- SIGLEC7: (tissue enhanced, 18.2 nTPM)
- SIGLEC8: (tissue enhanced, 6.4 nTPM)
- SIGLEC9 (sialic acid binding Ig like lectin 9): (tissue enhanced, 19.9 nTPM)
- SIPA1: (tissue enhanced, 90.4 nTPM)
- SIRPB1: (tissue enhanced, 27.0 nTPM)
- SIRPB2 (signal regulatory protein beta 2): (tissue enhanced, 12.4 nTPM)
- SIRPG: (tissue enriched, 36.4 nTPM)
- SIT1: (tissue enriched, 87.5 nTPM)
- SKA1: (tissue enhanced, 4.5 nTPM)
- SKA3: (tissue enhanced, 11.3 nTPM)
- SKAP1: (tissue enhanced, 33.3 nTPM)
- SLA: (group enriched, 145.7 nTPM)
- SLA2: (tissue enhanced, 17.0 nTPM)
- SLAMF1: (tissue enriched, 59.1 nTPM)
- SLAMF6: (tissue enriched, 57.7 nTPM)
- SLAMF7: (tissue enhanced, 58.0 nTPM)
- SLAMF8: (tissue enhanced, 30.8 nTPM)
- SLC11A1: (tissue enhanced, 51.8 nTPM)
- SLC17A8: (tissue enhanced, 1.3 nTPM)
- SLC25A53: (tissue enhanced, 1.7 nTPM)
- SLC2A6: (tissue enhanced, 13.5 nTPM)
- SLC46A2: (tissue enhanced, 14.9 nTPM)
- SLC7A3: (tissue enhanced, 18.4 nTPM)
- SLC9A5: (group enriched, 17.8 nTPM)
- SLCO5A1: (tissue enhanced, 6.1 nTPM)
- SLFN12L: (tissue enhanced, 4.4 nTPM)
- SMAP2: (tissue enhanced, 208.2 nTPM)
- SMC2: (tissue enhanced, 24.0 nTPM)
- SMC4: (tissue enhanced, 56.4 nTPM)
- SMIM46: (tissue enriched, 10.6 nTPM)
- SMPD3: (tissue enhanced, 48.4 nTPM)
- SNTG1: (tissue enhanced, 2.6 nTPM)
- SNX20: (tissue enhanced, 30.9 nTPM)
- SOWAHD: (tissue enhanced, 6.7 nTPM)
- SOX4: (tissue enhanced, 68.4 nTPM)
- SP140: (group enriched, 52.3 nTPM)
- SPATA13: (tissue enhanced, 61.5 nTPM)
- SPC24: (tissue enhanced, 13.7 nTPM)
- SPC25: (tissue enhanced, 8.0 nTPM)
- SPI1: (group enriched, 167.9 nTPM)
- SPIB: (group enriched, 93.0 nTPM)
- SPIC: (tissue enriched, 29.0 nTPM)
- SPINK5: (group enriched, 274.6 nTPM)
- SPINK9: (tissue enhanced, 2.6 nTPM)
- SPN: (group enriched, 47.6 nTPM)
- SPOCK2: (tissue enhanced, 106.6 nTPM)
- SPRR2F: (group enriched, 65.8 nTPM)
- SRMS: (tissue enhanced, 2.1 nTPM)
- SSTR3: (tissue enhanced, 10.3 nTPM)
- ST6GAL1: (group enriched, 138.6 nTPM)
- ST8SIA2: (tissue enhanced, 1.7 nTPM)
- ST8SIA4: (tissue enhanced, 13.2 nTPM)
- STAB1: (tissue enhanced, 428.0 nTPM)
- STAB2: (tissue enriched, 63.4 nTPM)
- STAP1 (signal transducing adaptor family member 1): (tissue enriched, 47.7 nTPM)
- STIL: (tissue enhanced, 8.2 nTPM)
- STK17B: (group enriched, 105.8 nTPM)
- STK32B: (tissue enhanced, 18.1 nTPM)
- STK4: (tissue enhanced, 36.6 nTPM)
- STMN1: (tissue enhanced, 1250.2 nTPM)
- STXBP2: (tissue enhanced, 153.1 nTPM)
- SUSD3: (tissue enhanced, 53.5 nTPM)
- SYK (spleen associated tyrosine kinase): (tissue enhanced, 69.1 nTPM)
- TACC3 (transforming acidic coiled-coil containing protein 3): (tissue enhanced, 48.0 nTPM)
- TAGAP: (tissue enhanced, 44.6 nTPM)
- TAS1R3: (group enriched, 3.4 nTPM)
- TASL: (tissue enhanced, 10.2 nTPM)
- TBATA: (tissue enriched, 119.9 nTPM)
- TBC1D10C: (group enriched, 68.0 nTPM)
- TBX21 (T-box transcription factor 21): (group enriched, 11.0 nTPM)
- TBXAS1: (tissue enhanced, 54.1 nTPM)
- TCF7: (tissue enriched, 518.8 nTPM)
- TCL1A: (tissue enriched, 249.5 nTPM)
- TCL1B: (tissue enhanced, 2.3 nTPM)
- TESPA1: (group enriched, 70.0 nTPM)
- TFDP2: (tissue enhanced, 157.9 nTPM)
- TFEC: (tissue enhanced, 20.6 nTPM)
- TGM7: (tissue enhanced, 1.5 nTPM)
- THEMIS: (tissue enriched, 29.1 nTPM)
- THEMIS2: (tissue enhanced, 117.7 nTPM)
- TICRR: (tissue enhanced, 3.9 nTPM)
- TIFAB: (tissue enhanced, 5.3 nTPM)
- TIGIT: (tissue enriched, 36.1 nTPM)
- TIMD4: (group enriched, 51.7 nTPM)
- TIPE2: (tissue enhanced, 38.3 nTPM)
- TLR1: (tissue enhanced, 25.4 nTPM)
- TLR10: (tissue enriched, 44.9 nTPM)
- TLR6: (tissue enhanced, 11.3 nTPM)
- TLR8: (tissue enhanced, 15.8 nTPM)
- TLR9: (tissue enhanced, 5.6 nTPM)
- TLX1: (group enriched, 56.4 nTPM)
- TM4SF18: (tissue enhanced, 31.9 nTPM)
- TMA7B (translation machinery associated 7 homolog B): (tissue enhanced, 3.7 nTPM)
- TMC6: (tissue enhanced, 72.3 nTPM)
- TMC8: (group enriched, 108.3 nTPM)
- TMEM131L: (tissue enhanced, 45.0 nTPM)
- TMEM156: (tissue enriched, 25.1 nTPM)
- TMEM171: (group enriched, 13.5 nTPM)
- TMEM26: (tissue enhanced, 8.3 nTPM)
- TMIGD2: (tissue enriched, 32.5 nTPM)
- TMPO: (tissue enhanced, 130.2 nTPM)
- TMPRSS11A: (group enriched, 26.7 nTPM)
- TMPRSS11D: (tissue enhanced, 32.3 nTPM)
- TMPRSS11F: (group enriched, 3.8 nTPM)
- TMPRSS9: (group enriched, 2.2 nTPM)
- TMSB15A: (tissue enhanced, 12.0 nTPM)
- TNF: (tissue enhanced, 6.1 nTPM)
- TNFAIP8: (tissue enhanced, 110.1 nTPM)
- TNFRSF10C: (tissue enhanced, 22.4 nTPM)
- TNFRSF13B: (group enriched, 29.7 nTPM)
- TNFRSF13C: (group enriched, 55.6 nTPM)
- TNFRSF17: (tissue enhanced, 44.8 nTPM)
- TNFRSF1B: (tissue enhanced, 64.5 nTPM)
- TNFRSF25: (tissue enhanced, 39.8 nTPM)
- TNFRSF4: (tissue enhanced, 12.7 nTPM)
- TNFRSF9: (tissue enhanced, 9.2 nTPM)
- TNFSF11: (tissue enhanced, 11.5 nTPM)
- TNFSF13B: (tissue enhanced, 24.4 nTPM)
- TNFSF8: (tissue enhanced, 25.0 nTPM)
- TNIP3: (tissue enhanced, 6.0 nTPM)
- TOP2A: (tissue enhanced, 119.0 nTPM)
- TOX (thymocyte selection associated high mobility group box): (tissue enriched, 48.8 nTPM)
- TOX2 (TOX high mobility group box family member 2): (tissue enhanced, 46.7 nTPM)
- TP53AIP1: (group enriched, 27.6 nTPM)
- TPX2: (tissue enhanced, 65.5 nTPM)
- TRABD2A: (group enriched, 10.6 nTPM)
- TRAC: (tissue enriched, 733.6 nTPM)
- TRAF3IP3: (tissue enriched, 121.5 nTPM)
- TRAJ1: (group enriched, 26.8 nTPM)
- TRAJ10: (tissue enhanced, 20.9 nTPM)
- TRAJ11: (group enriched, 9.2 nTPM)
- TRAJ12: (group enriched, 28.3 nTPM)
- TRAJ13: (group enriched, 14.8 nTPM)
- TRAJ14 (T cell receptor alpha joining 14): (group enriched, 8.0 nTPM)
- TRAJ16: (group enriched, 8.2 nTPM)
- TRAJ17: (tissue enhanced, 6.8 nTPM)
- TRAJ18: (group enriched, 26.3 nTPM)
- TRAJ19: (group enriched, 6.9 nTPM)
- TRAJ20: (group enriched, 16.1 nTPM)
- TRAJ21: (group enriched, 10.2 nTPM)
- TRAJ22 (T cell receptor alpha joining 22): (group enriched, 10.2 nTPM)
- TRAJ23: (group enriched, 7.2 nTPM)
- TRAJ24: (tissue enhanced, 5.1 nTPM)
- TRAJ25: (group enriched, 4.0 nTPM)
- TRAJ26: (tissue enhanced, 3.4 nTPM)
- TRAJ27: (tissue enhanced, 11.3 nTPM)
- TRAJ28: (tissue enhanced, 10.3 nTPM)
- TRAJ29: (tissue enhanced, 3.6 nTPM)
- TRAJ30: (tissue enhanced, 8.2 nTPM)
- TRAJ31: (group enriched, 14.7 nTPM)
- TRAJ32: (tissue enhanced, 14.7 nTPM)
- TRAJ33: (group enriched, 14.6 nTPM)
- TRAJ34: (tissue enhanced, 7.5 nTPM)
- TRAJ35 (T cell receptor alpha joining 35 (non-functional)): (group enriched, 7.0 nTPM)
- TRAJ37: (tissue enhanced, 21.5 nTPM)
- TRAJ38: (group enriched, 9.2 nTPM)
- TRAJ39: (tissue enhanced, 17.8 nTPM)
- TRAJ4 (T cell receptor alpha joining 4): (group enriched, 17.0 nTPM)
- TRAJ40: (group enriched, 5.2 nTPM)
- TRAJ41: (tissue enhanced, 3.2 nTPM)
- TRAJ42: (group enriched, 12.2 nTPM)
- TRAJ43: (tissue enhanced, 5.4 nTPM)
- TRAJ44: (group enriched, 24.4 nTPM)
- TRAJ45: (tissue enhanced, 12.9 nTPM)
- TRAJ47: (tissue enhanced, 5.8 nTPM)
- TRAJ48: (tissue enhanced, 7.3 nTPM)
- TRAJ5: (tissue enhanced, 11.4 nTPM)
- TRAJ50: (tissue enriched, 1.4 nTPM)
- TRAJ52: (tissue enhanced, 8.6 nTPM)
- TRAJ53: (tissue enhanced, 10.3 nTPM)
- TRAJ54: (tissue enhanced, 8.1 nTPM)
- TRAJ56: (tissue enhanced, 4.7 nTPM)
- TRAJ57: (group enriched, 9.8 nTPM)
- TRAJ58: (tissue enriched, 7.3 nTPM)
- TRAJ59: (tissue enhanced, 3.2 nTPM)
- TRAJ6 (T cell receptor alpha joining 6): (group enriched, 14.6 nTPM)
- TRAJ61: (tissue enriched, 7.1 nTPM)
- TRAJ7: (group enriched, 14.7 nTPM)
- TRAJ9 (T cell receptor alpha joining 9): (tissue enhanced, 21.2 nTPM)
- TRAT1: (tissue enriched, 74.3 nTPM)
- TRAV1-1: (tissue enriched, 16.6 nTPM)
- TRAV1-2: (tissue enriched, 17.9 nTPM)
- TRAV10: (tissue enriched, 15.0 nTPM)
- TRAV12-1: (tissue enriched, 19.6 nTPM)
- TRAV12-2: (tissue enriched, 20.8 nTPM)
- TRAV12-3: (tissue enriched, 55.9 nTPM)
- TRAV13-1: (tissue enriched, 58.1 nTPM)
- TRAV13-2: (tissue enriched, 48.1 nTPM)
- TRAV14DV4: (tissue enriched, 23.9 nTPM)
- TRAV16: (tissue enriched, 37.0 nTPM)
- TRAV17 (T cell receptor alpha variable 17): (tissue enriched, 25.9 nTPM)
- TRAV18: (tissue enriched, 9.1 nTPM)
- TRAV19: (tissue enriched, 34.3 nTPM)
- TRAV2: (tissue enriched, 52.3 nTPM)
- TRAV20: (tissue enriched, 13.5 nTPM)
- TRAV21: (tissue enriched, 58.7 nTPM)
- TRAV22: (tissue enriched, 21.2 nTPM)
- TRAV23DV6: (tissue enriched, 24.4 nTPM)
- TRAV24: (tissue enriched, 19.9 nTPM)
- TRAV25: (tissue enriched, 14.2 nTPM)
- TRAV26-1: (tissue enriched, 13.0 nTPM)
- TRAV26-2: (tissue enriched, 38.6 nTPM)
- TRAV27: (tissue enriched, 18.3 nTPM)
- TRAV29DV5: (tissue enriched, 24.8 nTPM)
- TRAV3: (tissue enriched, 9.4 nTPM)
- TRAV30: (tissue enriched, 12.7 nTPM)
- TRAV34: (tissue enriched, 12.4 nTPM)
- TRAV36DV7: (tissue enriched, 25.5 nTPM)
- TRAV38-1: (tissue enriched, 13.0 nTPM)
- TRAV38-2DV8: (tissue enriched, 31.9 nTPM)
- TRAV39: (tissue enriched, 60.5 nTPM)
- TRAV4: (tissue enriched, 35.2 nTPM)
- TRAV40: (tissue enriched, 8.7 nTPM)
- TRAV41: (tissue enriched, 100.2 nTPM)
- TRAV5: (tissue enriched, 12.0 nTPM)
- TRAV6: (tissue enriched, 10.4 nTPM)
- TRAV8-1: (tissue enriched, 11.0 nTPM)
- TRAV8-2: (tissue enriched, 22.4 nTPM)
- TRAV8-3: (tissue enriched, 66.1 nTPM)
- TRAV8-4: (tissue enriched, 19.3 nTPM)
- TRAV8-6: (tissue enriched, 23.1 nTPM)
- TRAV9-2: (tissue enriched, 25.9 nTPM)
- TRBC1: (tissue enriched, 1415.2 nTPM)
- TRBC2: (group enriched, 180.6 nTPM)
- TRBJ1-1: (tissue enriched, 73.7 nTPM)
- TRBJ1-2: (tissue enriched, 94.8 nTPM)
- TRBJ1-3: (tissue enriched, 198.8 nTPM)
- TRBJ1-4: (tissue enriched, 193.3 nTPM)
- TRBJ1-5: (tissue enriched, 278.5 nTPM)
- TRBJ1-6 (T cell receptor beta joining 1-6): (tissue enriched, 184.4 nTPM)
- TRBJ2-1: (group enriched, 62.2 nTPM)
- TRBJ2-2: (tissue enhanced, 29.1 nTPM)
- TRBJ2-2P: (tissue enhanced, 32.8 nTPM)
- TRBJ2-3: (tissue enhanced, 82.3 nTPM)
- TRBJ2-4: (tissue enhanced, 17.9 nTPM)
- TRBJ2-5: (group enriched, 10.0 nTPM)
- TRBJ2-6: (tissue enhanced, 23.4 nTPM)
- TRBJ2-7: (tissue enhanced, 137.8 nTPM)
- TRBV10-1 (T cell receptor beta variable 10-1): (tissue enriched, 4.1 nTPM)
- TRBV10-2: (tissue enhanced, 2.5 nTPM)
- TRBV10-3 (T cell receptor beta variable 10-3): (tissue enriched, 82.3 nTPM)
- TRBV11-1: (tissue enriched, 13.3 nTPM)
- TRBV11-3: (tissue enriched, 20.5 nTPM)
- TRBV12-3: (tissue enriched, 56.7 nTPM)
- TRBV12-4: (tissue enriched, 102.4 nTPM)
- TRBV12-5: (tissue enriched, 44.6 nTPM)
- TRBV13: (tissue enriched, 28.6 nTPM)
- TRBV14: (tissue enriched, 42.2 nTPM)
- TRBV15: (tissue enriched, 43.5 nTPM)
- TRBV16: (tissue enhanced, 1.3 nTPM)
- TRBV18: (tissue enriched, 25.6 nTPM)
- TRBV19: (tissue enriched, 49.6 nTPM)
- TRBV2: (tissue enriched, 83.0 nTPM)
- TRBV20-1: (tissue enriched, 150.4 nTPM)
- TRBV23-1: (tissue enriched, 10.9 nTPM)
- TRBV24-1: (tissue enriched, 6.2 nTPM)
- TRBV25-1: (tissue enriched, 23.1 nTPM)
- TRBV27 (T cell receptor beta variable 27): (tissue enriched, 75.7 nTPM)
- TRBV28: (tissue enriched, 185.2 nTPM)
- TRBV29-1: (tissue enriched, 91.5 nTPM)
- TRBV3-1: (tissue enriched, 47.4 nTPM)
- TRBV30 (T cell receptor beta variable 30): (tissue enriched, 23.6 nTPM)
- TRBV4-1: (tissue enriched, 106.9 nTPM)
- TRBV4-2: (tissue enriched, 19.6 nTPM)
- TRBV5-1: (tissue enriched, 41.0 nTPM)
- TRBV5-4: (group enriched, 20.5 nTPM)
- TRBV5-5: (tissue enriched, 17.3 nTPM)
- TRBV5-6 (T cell receptor beta variable 5-6): (tissue enriched, 31.3 nTPM)
- TRBV6-1: (tissue enriched, 82.9 nTPM)
- TRBV6-3: (tissue enriched, 7.7 nTPM)
- TRBV6-4 (T cell receptor beta variable 6-4): (tissue enhanced, 1.1 nTPM)
- TRBV6-5: (tissue enriched, 76.5 nTPM)
- TRBV6-6: (tissue enriched, 13.7 nTPM)
- TRBV6-7: (group enriched, 1.2 nTPM)
- TRBV7-2: (group enriched, 79.6 nTPM)
- TRBV7-3: (tissue enhanced, 6.4 nTPM)
- TRBV7-4: (group enriched, 23.7 nTPM)
- TRBV7-6: (tissue enriched, 32.8 nTPM)
- TRBV7-7: (tissue enriched, 7.6 nTPM)
- TRBV7-9: (tissue enriched, 51.3 nTPM)
- TRBV9: (tissue enhanced, 8.5 nTPM)
- TRDC: (tissue enriched, 376.4 nTPM)
- TRDJ1: (tissue enhanced, 67.3 nTPM)
- TRDJ2: (tissue enriched, 34.0 nTPM)
- TRDJ3: (tissue enriched, 98.0 nTPM)
- TRDJ4: (tissue enhanced, 12.3 nTPM)
- TRDV1: (tissue enriched, 70.0 nTPM)
- TRDV2: (tissue enhanced, 3.2 nTPM)
- TRDV3: (group enriched, 8.5 nTPM)
- TREM1: (tissue enhanced, 41.6 nTPM)
- TREML1: (group enriched, 6.9 nTPM)
- TREML2: (tissue enhanced, 9.0 nTPM)
- TRGC2: (tissue enhanced, 30.0 nTPM)
- TRGJ1: (group enriched, 11.6 nTPM)
- TRGJ2: (group enriched, 11.6 nTPM)
- TRGJP2: (tissue enhanced, 28.5 nTPM)
- TRGV1: (tissue enhanced, 1.4 nTPM)
- TRGV10: (tissue enhanced, 13.1 nTPM)
- TRGV2 (T cell receptor gamma variable 2): (tissue enriched, 6.2 nTPM)
- TRGV3: (tissue enhanced, 11.5 nTPM)
- TRGV4: (tissue enhanced, 10.4 nTPM)
- TRGV5: (tissue enhanced, 5.5 nTPM)
- TRGV8: (tissue enhanced, 6.4 nTPM)
- TRIM59: (tissue enhanced, 12.7 nTPM)
- TROAP: (tissue enhanced, 34.3 nTPM)
- TSPAN32: (group enriched, 5.2 nTPM)
- TTC24: (tissue enriched, 19.7 nTPM)
- TTK: (group enriched, 43.4 nTPM)
- TUBB1 (tubulin beta 1 class VI): (tissue enhanced, 4.0 nTPM)
- TXK: (tissue enhanced, 14.4 nTPM)
- TYMS: (tissue enhanced, 105.9 nTPM)
- TYROBP: (tissue enhanced, 411.3 nTPM)
- UBASH3A: (tissue enriched, 17.6 nTPM)
- UBASH3B: (tissue enhanced, 14.7 nTPM)
- UBD: (tissue enriched, 141.8 nTPM)
- UBE2C: (tissue enhanced, 105.6 nTPM)
- UBE2T: (tissue enhanced, 44.5 nTPM)
- UCP2: (tissue enhanced, 260.0 nTPM)
- UGT3A2: (tissue enhanced, 13.6 nTPM)
- UHRF1: (group enriched, 62.6 nTPM)
- UNC13D (unc-13 homolog D): (tissue enhanced, 65.9 nTPM)
- UNC93B1: (tissue enhanced, 74.4 nTPM)
- VAV1: (tissue enhanced, 43.5 nTPM)
- VCAM1: (tissue enriched, 366.8 nTPM)
- VIP: (tissue enhanced, 146.8 nTPM)
- VMO1: (tissue enhanced, 22.8 nTPM)
- VNN2: (tissue enhanced, 66.0 nTPM)
- VPREB3 (V-set pre-B cell surrogate light chain 3): (tissue enhanced, 110.8 nTPM)
- VSIG8: (tissue enhanced, 6.1 nTPM)
- VSIR: (tissue enhanced, 87.9 nTPM)
- VSTM2L: (group enriched, 28.5 nTPM)
- WAS: (tissue enhanced, 79.9 nTPM)
- WDFY4: (tissue enhanced, 26.6 nTPM)
- WDHD1: (tissue enhanced, 7.5 nTPM)
- WDR76: (tissue enhanced, 20.0 nTPM)
- WIPF1 (WAS/WASL interacting protein family member 1): (tissue enhanced, 107.0 nTPM)
- WSCD1: (tissue enhanced, 12.2 nTPM)
- XCL1: (tissue enhanced, 4.3 nTPM)
- XCL2: (tissue enhanced, 13.2 nTPM)
- XCR1: (tissue enhanced, 8.2 nTPM)
- XKRX: (tissue enhanced, 3.2 nTPM)
- ZAP70: (tissue enhanced, 74.4 nTPM)
- ZBED2 (zinc finger BED-type containing 2): (tissue enhanced, 44.4 nTPM)
- ZBP1: (tissue enhanced, 23.5 nTPM)
- ZC3H12D: (group enriched, 11.8 nTPM)
- ZNF101 (zinc finger protein 101): (tissue enhanced, 25.7 nTPM)
- ZNF107: (tissue enhanced, 10.0 nTPM)
- ZNF215: (tissue enhanced, 3.9 nTPM)
- ZNF511-PRAP1: (tissue enhanced, 1.1 nTPM)
- ZNF80: (tissue enriched, 2.9 nTPM)
- ZNF831: (tissue enhanced, 5.8 nTPM)
- ZNF860: (tissue enhanced, 3.9 nTPM)
- ZWINT: (tissue enhanced, 40.5 nTPM)
